Organism: Homo sapiens
Source: miEAA, GO Annotations indirect mature

microRNAs (56):
- hsa-let-7b-5p
- hsa-miR-124-3p
- hsa-miR-1249-5p
- hsa-miR-1253
- hsa-miR-128-3p
- hsa-miR-139-3p
- hsa-miR-148a-3p
- hsa-miR-148b-3p
- hsa-miR-149-3p
- hsa-miR-152-3p
- hsa-miR-183-5p
- hsa-miR-2110
- hsa-miR-214-3p
- hsa-miR-218-5p
- hsa-miR-26b-5p
- hsa-miR-27a-3p
- hsa-miR-3175
- hsa-miR-3617-3p
- hsa-miR-3619-5p
- hsa-miR-3672
- hsa-miR-4291
- hsa-miR-450a-2-3p
- hsa-miR-4510
- hsa-miR-4524a-3p
- hsa-miR-4534
- hsa-miR-4670-3p
- hsa-miR-4728-5p
- hsa-miR-4756-3p
- hsa-miR-4764-5p
- hsa-miR-509-3p
- hsa-miR-526b-5p
- hsa-miR-580-3p
- hsa-miR-590-3p
- hsa-miR-6127
- hsa-miR-6129
- hsa-miR-6130
- hsa-miR-6133
- hsa-miR-615-3p
- hsa-miR-6510-5p
- hsa-miR-6757-5p
- hsa-miR-6770-5p
- hsa-miR-6785-5p
- hsa-miR-6797-5p
- hsa-miR-6810-5p
- hsa-miR-6825-5p
- hsa-miR-6854-5p
- hsa-miR-6857-5p
- hsa-miR-6864-3p
- hsa-miR-6883-5p
- hsa-miR-761
- hsa-miR-767-5p
- hsa-miR-769-5p
- hsa-miR-8060
- hsa-miR-8082
- hsa-miR-9-5p
- hsa-miR-922

microRNA set: positive regulation of memory T cell activation (GO:2000568)
